PD081201
Homo sapiens, Probes & Drugs

Targets (4):
- CYP2C9 (cytochrome P450 family 2 subfamily C member 9): biochemical pActivity 5.89
- MAP2K1 (mitogen-activated protein kinase kinase 1): biochemical pActivity 7.87; cellular pActivity 9.14
- CYP2C19 (cytochrome P450 family 2 subfamily C member 19): biochemical pActivity 5.75
- CYP3A4 (cytochrome P450 family 3 subfamily A member 4): biochemical pActivity 5.05
